Gene set: MP_DECREASED_CIRCULATING_SERUM_ALBUMIN_LEVEL
Species: Mus musculus
Database: MSigDB 2026.2.Mm, Mammalian Phenotype Ontology
Description: blood serum albumin concentration below the normal range
Exact source: MP:0005419

Members (270):
Sbk2, Rnf10, Rrbp1, Rps6kc1, Boc, Gabarapl2, Arl5c, Snx8, Trib1, Cyb561, Tars3, Prkaa2, Trbv19, Irgm1, Tyw1, Ywhab, Zfp207, Aff3, Hlx, Akap7, Pex3, Col4a5, Ell2, Galr2, Eps8l2,
Synrg, Col4a2, Ubp1, Atp8b2, Fabp2, Etv6, Arhgap30, Cnpy1, Usp32, Tex261, Armc2, Nagk, Syt4, Cnbp, Hnrnpab, Lcn2, Hnrnpc, Hdgfl1, Adgrb3, Endov, Arpc1b, Wwox, Stx16, Tmem167, Cfap44,
Nalcn, Zfp558, Comt, Dnah1, Wdr45, Abca6, Atp13a3, Mthfd1, Slc39a5, Atp8b1, Gnb2, Rhpn1, Kif21b, Alb, Cdc42, Pdcd7, Ap1m2, Ash2l, Gpr22, Atg4b, Cgrrf1, Cry1, Tm7sf2, Plvap, Dnajc14,
Taf6, Chd7, Zscan10, Lamp5, Ctdspl, Sema3f, Tgm6, Commd9, Klf12, Gfpt2, Prss53, Ldlrad1, Dtx3l, Iqce, Dguok, Zbtb43, Hpse2, Trex1, Acmsd, Irgm2, Arhgap23, Chd9, Inafm1, Ulk3, Acbd5,
Mmp11, Tent5a, Abcg5, Dbn1, Atp5mk, Pes1, Dcakd, Sdc4, Aurkaip1, Sik1, Tnip1, Cebpa, Dpp3, Cyp7a1, Dcaf5, Tspan18, Slc29a3, Magel2, Med28, Vkorc1l1, Rint1, Pear1, Ubtf, Tff1, Rreb1,
Pdcd6ip, Lama5, Psmd5, Sox21, Ap4m1, Slc38a10, Sun1, Hddc2, Il22ra1, Peak1, Inhbb, Galnt1, Lypla1, Fgf23, Man2b2, Il2ra, Hibadh, Strbp, Cxcr2, Atn1, Cd2ap, Kyat1, Akap9, Selenbp1, Tarbp1,
Fcho2, Zfp42, Mpv17, Kl, Col4a4, Slc2a12, Jak1, Tead3, Micu2, Gpcpd1, Ltbp1, Dact3, Ctsa, Hrnr, Cst6, Dbnl, Adnp2, Hsd17b1, Cblif, Anapc13, Fndc3a, Epg5, Fcgrt, Pgam5, Topors,
Chaf1b, Entpd5, Tdp1, Sptbn1, Adar, Esrp2, Ccl3, Lamb2, Wdsub1, Ap2a2, Rab36, B2m, Oat, Tmem116, Il1a, Cep135, Nfkbil1, Relb, Nrxn1, Cxcl14, Ubr1, Wbp2, Myzap, Nlrp2, Cpap,
Wbp1l, Slc25a30, Arhgdia, Gda, Scube3, Ehmt1, Ube3c, Bend7, Bpnt1, St18, Paip1, Irag1, Cep19, Tmem161b, Elk4, Txndc5, 4930404H24Rik, Nutm1, Clock, Glrb, Gdap2, Gnao1, Lrrc8c, Rundc3a, Kcng2,
Usp54, Aak1, Esco1, Cyb5d1, Agr2, Abcg8, Trim8, Clybl, Ing4, Rnf148, Tram2, Gse1, Lypd6b, Slc1a4, Sez6l, Sbk1, Elof1, Inhbc, Panx1, Tbc1d2b, Erap1, Ube2a, 1700012B09Rik, Hgsnat, Stard7,
Gje1, Adgrb1, Rrm2b, Cyp27a1, H2ab3, Apip, Pmepa1, Jag1, Cracdl, Zmynd8, Dsg2, Rcc2, Fbf1, Sgpl1, Klf7, Zfand6, Ubr7, Col17a1, Miga2, Ada
